Brain injury chronic
Homo sapiens, miEAA, MNDR precursor

microRNAs (11):
- hsa-mir-141
- hsa-mir-193b
- hsa-mir-21
- hsa-mir-210
- hsa-mir-23b
- hsa-mir-27b
- hsa-mir-30b
- hsa-mir-33b
- hsa-mir-431
- hsa-mir-449b
- hsa-mir-483
